PMC5364060-NIHMS808256-supplement-supp table1.xlsx-EG1 Pathways Down - Genes-Inflammatory Response
Homo sapiens, Enrichr library Rummagene signatures

Study: PMC5364060
Set type: gene sets mined from supplementary tables of open-access papers
Resource: https://rummagene.com/

Labelled down (59):
TACR3, ADM, ICAM4, PDPN, IL4R, C5AR1, PTAFR, AHR, PCDH7, CCR7, MEP1A, SLC7A1, OPRK1, IFNGR2, F3, CCL20, NFKBIA, BTG2, STAB1, PDE4B, LCK, CCL17, PTPRE, TLR2, TNFSF15,
IRAK2, IFITM1, AQP9, CSF3, GPC3, IL7R, IL6, TPBG, LCP2, MXD1, OSM, MMP14, CCL7, SEMA4D, ICOSLG, CD82, CCL2, NFKB1, PVR, IFITM3, CXCL9, BST2, KCNA3, ADORA2B, CD48,
CSF3R, CCL22, IL1B, IRF7, SLC28A2, CHST2, CDKN1A, KIF1B, FZD5
